# inviable (part 1 of 7)

Organism: Candida albicans SC5314
Source: Candida Genome Database phenotype annotations
Aspect: observable

The inability to grow under standard growth conditions. For S. cerevisiae, this means that visible colonies are not formed from single cells on complete glucose medium (YPD) plates at 30 deg C under normal atmospheric conditions.

Genes whose perturbation gives this phenotype (1666):
- IRR1: null, haploid, large-scale survey, synthetic complete medium (SDC), 30 deg PMID:30377286
- CHO2: null, haploid, large-scale survey, synthetic complete medium (SDC), 30 deg PMID:30377286
- RPL32: repressible, homozygous diploid, large-scale survey, under repressive conditions PMID:34764269; null, haploid, large-scale survey, synthetic complete medium (SDC), 30 deg PMID:30377286
- CAALFM_C404920WA: null, haploid, large-scale survey, synthetic complete medium (SDC), 30 deg PMID:30377286
- ERG20: null, homozygous diploid, systematic mutation set, homozygous null mutant strain could not be recovered, suggesting that the gene is essential under th PMID:12524333; null, haploid, large-scale survey, synthetic complete medium (SDC), 30 deg PMID:30377286
- CAALFM_C402770CA: null, haploid, large-scale survey, synthetic complete medium (SDC), 30 deg PMID:30377286
- RVB1: null, haploid, large-scale survey, synthetic complete medium (SDC), 30 deg PMID:30377286
- CAALFM_C105660CA: null, haploid, large-scale survey, synthetic complete medium (SDC), 30 deg PMID:30377286; repressible, homozygous diploid, large-scale survey, under repressive conditions PMID:34764269
- SPT3: null, haploid, large-scale survey, synthetic complete medium (SDC), 30 deg PMID:30377286
- NUP188 (Nup188p): null, haploid, large-scale survey, synthetic complete medium (SDC), 30 deg PMID:30377286
- ACP12: null, haploid, large-scale survey, synthetic complete medium (SDC), 30 deg PMID:30377286
- CAALFM_C502010CA: null, haploid, large-scale survey, synthetic complete medium (SDC), 30 deg PMID:30377286
- CAALFM_C406290WA: null, haploid, large-scale survey, synthetic complete medium (SDC), 30 deg PMID:30377286
- CAALFM_C703400CA: null, haploid, large-scale survey, synthetic complete medium (SDC), 30 deg PMID:30377286
- CAALFM_C504640CA: null, haploid, large-scale survey, synthetic complete medium (SDC), 30 deg PMID:30377286
- ROT1: null, haploid, large-scale survey, synthetic complete medium (SDC), 30 deg PMID:30377286; repressible, heterozygous diploid, classical genetics PMID:42042339
- RPS17B: repressible, homozygous diploid, large-scale survey, under repressive conditions PMID:34764269; null, haploid, large-scale survey, synthetic complete medium (SDC), 30 deg PMID:30377286
- CAALFM_C202800WA: null, haploid, large-scale survey, synthetic complete medium (SDC), 30 deg PMID:30377286
- CAALFM_C104030WA: null, haploid, large-scale survey, synthetic complete medium (SDC), 30 deg PMID:30377286
- CAALFM_C502780WA: null, haploid, large-scale survey, synthetic complete medium (SDC), 30 deg PMID:30377286
- COF1: null, haploid, large-scale survey, synthetic complete medium (SDC), 30 deg PMID:30377286; repressible, homozygous diploid, large-scale survey, under repressive conditions PMID:34764269
- SSZ1 (Ssz1p): null, haploid, large-scale survey, synthetic complete medium (SDC), 30 deg PMID:30377286
- MET30: null, haploid, large-scale survey, synthetic complete medium (SDC), 30 deg PMID:30377286
- CAALFM_C300500CA: null, haploid, large-scale survey, synthetic complete medium (SDC), 30 deg PMID:30377286
- PHO88: null, haploid, large-scale survey, synthetic complete medium (SDC), 30 deg PMID:30377286
- CAALFM_C500040CA: null, haploid, large-scale survey, synthetic complete medium (SDC), 30 deg PMID:30377286
- TPD3: null, haploid, large-scale survey, synthetic complete medium (SDC), 30 deg PMID:30377286
- CAR1: null, haploid, large-scale survey, synthetic complete medium (SDC), 30 deg PMID:30377286
- RPO26: null, haploid, large-scale survey, synthetic complete medium (SDC), 30 deg PMID:30377286
- CAALFM_CR00890CA: null, haploid, large-scale survey, synthetic complete medium (SDC), 30 deg PMID:30377286
- ERG2: null, haploid, large-scale survey, synthetic complete medium (SDC), 30 deg PMID:30377286
- FTH1: repressible, heterozygous diploid, large-scale survey, one allele is deleted and the other is placed under repressible Tet promoter PMID:14507372
- CAALFM_C503840WA: null, haploid, large-scale survey, synthetic complete medium (SDC), 30 deg PMID:30377286
- EPL1: null, haploid, large-scale survey, synthetic complete medium (SDC), 30 deg PMID:30377286
- CAALFM_C112750CA (uncharacterized protein): null, haploid, large-scale survey, synthetic complete medium (SDC), 30 deg PMID:30377286
- MRP7: null, haploid, large-scale survey, synthetic complete medium (SDC), 30 deg PMID:30377286
- IPL1: repressible, heterozygous diploid, classical genetics, non-permissive (media with glucose) PMID:31095812; null, haploid, large-scale survey, synthetic complete medium (SDC), 30 deg PMID:30377286
- NPL3: null, haploid, large-scale survey, synthetic complete medium (SDC), 30 deg PMID:30377286
- SFH1: null, haploid, large-scale survey, synthetic complete medium (SDC), 30 deg PMID:30377286
- SPC98: null, haploid, large-scale survey, synthetic complete medium (SDC), 30 deg PMID:30377286
- RIX1: null, haploid, large-scale survey, synthetic complete medium (SDC), 30 deg PMID:30377286
- CBR1: null, haploid, large-scale survey, synthetic complete medium (SDC), 30 deg PMID:30377286
- CAALFM_C307770CA: null, haploid, large-scale survey, synthetic complete medium (SDC), 30 deg PMID:30377286
- CAALFM_C202000WA: null, haploid, large-scale survey, synthetic complete medium (SDC), 30 deg PMID:30377286
- CWC25: null, haploid, large-scale survey, synthetic complete medium (SDC), 30 deg PMID:30377286
- NIP100: null, haploid, large-scale survey, synthetic complete medium (SDC), 30 deg PMID:30377286
- CAALFM_CR10830CA: null, haploid, large-scale survey, synthetic complete medium (SDC), 30 deg PMID:30377286
- HMG1: null, haploid, large-scale survey, synthetic complete medium (SDC), 30 deg PMID:30377286
- RAS1: null, haploid, large-scale survey, synthetic complete medium (SDC), 30 deg PMID:30377286
- LEU5: null, haploid, large-scale survey, synthetic complete medium (SDC), 30 deg PMID:30377286
- ADE12: null, haploid, large-scale survey, synthetic complete medium (SDC), 30 deg PMID:30377286
- MDS3 (Mds3p): null, haploid, large-scale survey, synthetic complete medium (SDC), 30 deg PMID:30377286
- TEM1: null, haploid, large-scale survey, synthetic complete medium (SDC), 30 deg PMID:30377286; repressible, heterozygous diploid, classical genetics, repressing conditions (doxycycline) PMID:24973462
- SMD2: repressible, homozygous diploid, large-scale survey, under repressive conditions PMID:34764269; null, haploid, large-scale survey, synthetic complete medium (SDC), 30 deg PMID:30377286
- HCM1: null, haploid, large-scale survey, synthetic complete medium (SDC), 30 deg PMID:30377286
- CAALFM_CR02590CA: null, haploid, large-scale survey, synthetic complete medium (SDC), 30 deg PMID:30377286
- CDC7: null, homozygous diploid, classical genetics PMID:27644158; null, haploid, large-scale survey, synthetic complete medium (SDC), 30 deg PMID:30377286
- ALG1: null, homozygous diploid, systematic mutation set, homozygous null mutant strain could not be recovered, suggesting that the gene is essential under th PMID:12524333; null, haploid, large-scale survey, synthetic complete medium (SDC), 30 deg PMID:30377286
- ERG26: repressible, heterozygous diploid, classical genetics, not rescued by various exogenous sources of sterol, indicating lack of uptake PMID:15893902; null, haploid, large-scale survey, synthetic complete medium (SDC), 30 deg PMID:30377286; null, homozygous diploid, classical genetics, homozygous null mutant strain could not be recovered, suggesting that the gene is essential under th PMID:12702354; 1 more
- MAK16: null, haploid, large-scale survey, synthetic complete medium (SDC), 30 deg PMID:30377286
- DBP6: null, haploid, large-scale survey, synthetic complete medium (SDC), 30 deg PMID:30377286
- PIS1: null, haploid, large-scale survey, synthetic complete medium (SDC), 30 deg PMID:30377286
- ATP4: null, haploid, large-scale survey, synthetic complete medium (SDC), 30 deg PMID:30377286
- SEN2: null, haploid, large-scale survey, synthetic complete medium (SDC), 30 deg PMID:30377286
- SGT1: null, haploid, large-scale survey, synthetic complete medium (SDC), 30 deg PMID:30377286
- CAALFM_C103830CA: null, haploid, large-scale survey, synthetic complete medium (SDC), 30 deg PMID:30377286
- CAALFM_C210740CA: null, haploid, large-scale survey, synthetic complete medium (SDC), 30 deg PMID:30377286
- SPT8: null, haploid, large-scale survey, synthetic complete medium (SDC), 30 deg PMID:30377286
- CAALFM_CR03200CA: null, haploid, large-scale survey, synthetic complete medium (SDC), 30 deg PMID:30377286
- HEM1: null, haploid, large-scale survey, synthetic complete medium (SDC), 30 deg PMID:30377286
- PWP2: null, haploid, large-scale survey, synthetic complete medium (SDC), 30 deg PMID:30377286
- RIO2: null, haploid, large-scale survey, synthetic complete medium (SDC), 30 deg PMID:30377286
- ADE6: null, haploid, large-scale survey, synthetic complete medium (SDC), 30 deg PMID:30377286
- ZPR1: null, haploid, large-scale survey, synthetic complete medium (SDC), 30 deg PMID:30377286
- CAALFM_C200920WA: null, haploid, large-scale survey, synthetic complete medium (SDC), 30 deg PMID:30377286
- BDF1: null, homozygous diploid, classical genetics PMID:28516956; null, haploid, large-scale survey, synthetic complete medium (SDC), 30 deg PMID:30377286
- SDS22: null, haploid, large-scale survey, synthetic complete medium (SDC), 30 deg PMID:30377286
- CAALFM_C101940CA: null, haploid, large-scale survey, synthetic complete medium (SDC), 30 deg PMID:30377286
- CDH1: null, haploid, large-scale survey, synthetic complete medium (SDC), 30 deg PMID:30377286
- MTG1: null, haploid, large-scale survey, synthetic complete medium (SDC), 30 deg PMID:30377286
- TRR1: null, haploid, large-scale survey, synthetic complete medium (SDC), 30 deg PMID:30377286
- IPI3: null, haploid, large-scale survey, synthetic complete medium (SDC), 30 deg PMID:30377286
- SVF1: null, haploid, large-scale survey, synthetic complete medium (SDC), 30 deg PMID:30377286
- TAF10: null, haploid, large-scale survey, synthetic complete medium (SDC), 30 deg PMID:30377286
- CAALFM_C200310WA (uncharacterized protein): null, haploid, large-scale survey, synthetic complete medium (SDC), 30 deg PMID:30377286
- SMX4: null, haploid, large-scale survey, synthetic complete medium (SDC), 30 deg PMID:30377286
- CAALFM_C505040WA: null, haploid, large-scale survey, synthetic complete medium (SDC), 30 deg PMID:30377286
- GRX3: null, haploid, large-scale survey, synthetic complete medium (SDC), 30 deg PMID:30377286
- CAALFM_C502130WA: null, haploid, large-scale survey, synthetic complete medium (SDC), 30 deg PMID:30377286
- TFB3: null, homozygous diploid, systematic mutation set, homozygous null mutant strain could not be recovered, suggesting that the gene is essential under th PMID:15964282; null, haploid, large-scale survey, synthetic complete medium (SDC), 30 deg PMID:30377286
- GPI8: null, homozygous diploid, systematic mutation set, homozygous null mutant strain could not be recovered, suggesting that the gene is essential under th PMID:12524333; null, haploid, large-scale survey, synthetic complete medium (SDC), 30 deg PMID:30377286
- MRP20 (mitochondrial 54S ribosomal protein uL23m): null, haploid, large-scale survey, synthetic complete medium (SDC), 30 deg PMID:30377286; repressible, homozygous diploid, large-scale survey, under repressive conditions PMID:34764269
- GLN4: null, haploid, large-scale survey, synthetic complete medium (SDC), 30 deg PMID:30377286
- SEC1 (Sec1p): null, haploid, large-scale survey, synthetic complete medium (SDC), 30 deg PMID:30377286
- CAALFM_C111910WA: null, haploid, large-scale survey, synthetic complete medium (SDC), 30 deg PMID:30377286
- SPC19: repressible, homozygous diploid, classical genetics, repressing conditions PMID:21571923; null, haploid, large-scale survey, synthetic complete medium (SDC), 30 deg PMID:30377286; repressible, heterozygous diploid, classical genetics, repressible conditions (with tetracycline), Gene replacement and conditional expression (GRACE) PMID:21549601
- RNR21: null, homozygous diploid, classical genetics, homozygous null mutant strain could not be recovered, suggesting that the gene is essential under th PMID:17182857; null, haploid, large-scale survey, synthetic complete medium (SDC), 30 deg PMID:30377286
- CDC68: null, homozygous diploid, classical genetics, homozygous null mutant strain could not be recovered, suggesting that the gene is essential under th PMID:12420162; null, haploid, large-scale survey, synthetic complete medium (SDC), 30 deg PMID:30377286
- CAALFM_C102960CA: null, haploid, large-scale survey, synthetic complete medium (SDC), 30 deg PMID:30377286
- ECM22: null, homozygous diploid, systematic mutation set, homozygous null mutant strain could not be recovered, suggesting that the gene is essential under th PMID:15964282
- RPS10: null, haploid, large-scale survey, synthetic complete medium (SDC), 30 deg PMID:30377286
- CAALFM_C204620WA: null, haploid, large-scale survey, synthetic complete medium (SDC), 30 deg PMID:30377286
- DOG1: null, homozygous diploid, classical genetics, homozygous null mutant strain could not be recovered, suggesting that the gene is essential under th PMID:15796987
- PAN1: null, homozygous diploid, classical genetics, homozygous null mutant strain could not be recovered, suggesting that the gene is essential under th PMID:17431925
- SME1: null, haploid, large-scale survey, synthetic complete medium (SDC), 30 deg PMID:30377286; repressible, heterozygous diploid, large-scale survey PMID:38980041
- CAALFM_C101090CA: null, haploid, large-scale survey, synthetic complete medium (SDC), 30 deg PMID:30377286
- TIF11: null, haploid, large-scale survey, synthetic complete medium (SDC), 30 deg PMID:30377286
- ARF2 (Arf family GTPase): repressible, heterozygous diploid, classical genetics, repressing conditions (doxycycline) PMID:28192532; null, haploid, large-scale survey, synthetic complete medium (SDC), 30 deg PMID:30377286
- MAS1: null, haploid, large-scale survey, synthetic complete medium (SDC), 30 deg PMID:30377286
- CAALFM_CR05960WA: null, haploid, large-scale survey, synthetic complete medium (SDC), 30 deg PMID:30377286
- CAALFM_CR01300WA: null, haploid, large-scale survey, synthetic complete medium (SDC), 30 deg PMID:30377286
- CLN3: null, homozygous diploid, classical genetics, homozygous null mutant strain could not be recovered, suggesting that the gene is essential under th PMID:15643064; null, homozygous diploid, systematic mutation set, homozygous null mutant strain could not be recovered, suggesting that the gene is essential under th PMID:12524333; null, haploid, large-scale survey, synthetic complete medium (SDC), 30 deg PMID:30377286
- CAALFM_C201070WA: null, haploid, large-scale survey, synthetic complete medium (SDC), 30 deg PMID:30377286
- ATP14: null, haploid, large-scale survey, synthetic complete medium (SDC), 30 deg PMID:30377286
- GUS1: null, haploid, large-scale survey, synthetic complete medium (SDC), 30 deg PMID:30377286
- HEM2: null, haploid, large-scale survey, synthetic complete medium (SDC), 30 deg PMID:30377286
- PCL7 (Pcl7p): null, haploid, large-scale survey, synthetic complete medium (SDC), 30 deg PMID:30377286
- MED22: repressible, homozygous diploid, systematic mutation set, repressing conditions (YPD+100 ug/ml tetracycline or 20 ug/m PMID:25375174; null, haploid, large-scale survey, synthetic complete medium (SDC), 30 deg PMID:30377286
- CAALFM_C604510CA: null, haploid, large-scale survey, synthetic complete medium (SDC), 30 deg PMID:30377286
- CAALFM_CR10060WA: null, haploid, large-scale survey, synthetic complete medium (SDC), 30 deg PMID:30377286
- CAALFM_C113010WA: null, haploid, large-scale survey, synthetic complete medium (SDC), 30 deg PMID:30377286
- RPS24: null, haploid, large-scale survey, synthetic complete medium (SDC), 30 deg PMID:30377286; repressible, homozygous diploid, large-scale survey, under repressive conditions PMID:34764269
- AGM1: null, haploid, large-scale survey, synthetic complete medium (SDC), 30 deg PMID:30377286
- END3: null, haploid, large-scale survey, synthetic complete medium (SDC), 30 deg PMID:30377286
- SEC24: null, haploid, large-scale survey, synthetic complete medium (SDC), 30 deg PMID:30377286
- BUD32: null, haploid, large-scale survey, synthetic complete medium (SDC), 30 deg PMID:30377286
- TOR1: null, haploid, large-scale survey, synthetic complete medium (SDC), 30 deg PMID:30377286
- MED4: null, haploid, large-scale survey, synthetic complete medium (SDC), 30 deg PMID:30377286; repressible, homozygous diploid, systematic mutation set, repressing conditions (YPD+100 ug/ml tetracycline or 20 ug/m PMID:25375174
- PRE7: null, haploid, large-scale survey, synthetic complete medium (SDC), 30 deg PMID:30377286
- CEF3: repressible, heterozygous diploid, large-scale survey, one allele is deleted and the other is placed under repressible Tet promoter PMID:14507372; null, haploid, large-scale survey, synthetic complete medium (SDC), 30 deg PMID:30377286
- GLN1: null, haploid, large-scale survey, synthetic complete medium (SDC), 30 deg PMID:30377286; repressible, homozygous diploid, large-scale survey, under repressive conditions PMID:34764269
- CAALFM_C307550CA: null, haploid, large-scale survey, synthetic complete medium (SDC), 30 deg PMID:30377286
- TYS1: null, haploid, large-scale survey, synthetic complete medium (SDC), 30 deg PMID:30377286
- RCY1: null, haploid, large-scale survey, synthetic complete medium (SDC), 30 deg PMID:30377286
- CAALFM_CR03340CA: null, haploid, large-scale survey, synthetic complete medium (SDC), 30 deg PMID:30377286
- PWP1: null, haploid, large-scale survey, synthetic complete medium (SDC), 30 deg PMID:30377286
- DED1: null, haploid, large-scale survey, synthetic complete medium (SDC), 30 deg PMID:30377286
- NOG1: null, haploid, large-scale survey, synthetic complete medium (SDC), 30 deg PMID:30377286
- ARH2: null, haploid, large-scale survey, synthetic complete medium (SDC), 30 deg PMID:30377286
- SWI1: null, haploid, large-scale survey, synthetic complete medium (SDC), 30 deg PMID:30377286
- MED18: null, haploid, large-scale survey, synthetic complete medium (SDC), 30 deg PMID:30377286
- ATP3: null, haploid, large-scale survey, synthetic complete medium (SDC), 30 deg PMID:30377286
- TSM1: null, haploid, large-scale survey, synthetic complete medium (SDC), 30 deg PMID:30377286
- FGR16 (U4/U6-U5 snRNP complex subunit): null, haploid, large-scale survey, synthetic complete medium (SDC), 30 deg PMID:30377286
- CDC4: null, haploid, large-scale survey, synthetic complete medium (SDC), 30 deg PMID:30377286
- CAALFM_C305760WA: null, haploid, large-scale survey, synthetic complete medium (SDC), 30 deg PMID:30377286
- CAALFM_C502730CA: null, haploid, large-scale survey, synthetic complete medium (SDC), 30 deg PMID:30377286
- HBR1: null, homozygous diploid, classical genetics PMID:15189997
- PBP2: null, haploid, large-scale survey, synthetic complete medium (SDC), 30 deg PMID:30377286
- CAALFM_CR02610CA: null, haploid, large-scale survey, synthetic complete medium (SDC), 30 deg PMID:30377286
- MAK5: null, haploid, large-scale survey, synthetic complete medium (SDC), 30 deg PMID:30377286
- CKS1: null, haploid, large-scale survey, synthetic complete medium (SDC), 30 deg PMID:30377286
- C4_01720C_A: null, haploid, large-scale survey, synthetic complete medium (SDC), 30 deg PMID:30377286
- NRI1: null, haploid, large-scale survey, synthetic complete medium (SDC), 30 deg PMID:30377286
- PAP1: null, haploid, large-scale survey, synthetic complete medium (SDC), 30 deg PMID:30377286
- DYS1: null, haploid, large-scale survey, synthetic complete medium (SDC), 30 deg PMID:30377286
- HEM13: null, haploid, large-scale survey, synthetic complete medium (SDC), 30 deg PMID:30377286
- CAALFM_C503410CA: null, haploid, large-scale survey, synthetic complete medium (SDC), 30 deg PMID:30377286; repressible, homozygous diploid, large-scale survey, under repressive conditions PMID:34764269
- MRP10: null, haploid, large-scale survey, synthetic complete medium (SDC), 30 deg PMID:30377286
- MRPL8: null, haploid, large-scale survey, synthetic complete medium (SDC), 30 deg PMID:30377286; repressible, homozygous diploid, large-scale survey, under repressive conditions PMID:34764269
- CAALFM_CR06840WA (rRNA-binding ribosome biosynthesis protein): null, haploid, large-scale survey, synthetic complete medium (SDC), 30 deg PMID:30377286
- MTO1: null, haploid, large-scale survey, synthetic complete medium (SDC), 30 deg PMID:30377286
- SNM1: null, haploid, large-scale survey, synthetic complete medium (SDC), 30 deg PMID:30377286
- CAALFM_C207680WA: null, haploid, large-scale survey, synthetic complete medium (SDC), 30 deg PMID:30377286
- KAR5: null, haploid, large-scale survey, synthetic complete medium (SDC), 30 deg PMID:30377286
- SOH1: null, haploid, large-scale survey, synthetic complete medium (SDC), 30 deg PMID:30377286
- CAALFM_C113370WA: null, haploid, large-scale survey, synthetic complete medium (SDC), 30 deg PMID:30377286
- NUP82: null, haploid, large-scale survey, synthetic complete medium (SDC), 30 deg PMID:30377286
- BIG1 (Big1p): null, haploid, large-scale survey, synthetic complete medium (SDC), 30 deg PMID:30377286
- CAALFM_C100510WA: null, haploid, large-scale survey, synthetic complete medium (SDC), 30 deg PMID:30377286
- BET2: null, haploid, large-scale survey, synthetic complete medium (SDC), 30 deg PMID:30377286
- CAALFM_C101950CA: null, haploid, large-scale survey, synthetic complete medium (SDC), 30 deg PMID:30377286
- CAALFM_C201740CA: null, haploid, large-scale survey, synthetic complete medium (SDC), 30 deg PMID:30377286
- RPF2: null, haploid, large-scale survey, synthetic complete medium (SDC), 30 deg PMID:30377286
- CDC43: null, haploid, large-scale survey, synthetic complete medium (SDC), 30 deg PMID:30377286
- MCD1: null, haploid, large-scale survey, synthetic complete medium (SDC), 30 deg PMID:30377286
- CDC19 (pyruvate kinase): null, haploid, large-scale survey, synthetic complete medium (SDC), 30 deg PMID:30377286
- CAALFM_CR02440WA: null, haploid, large-scale survey, synthetic complete medium (SDC), 30 deg PMID:30377286
- ERG8: null, haploid, large-scale survey, synthetic complete medium (SDC), 30 deg PMID:30377286
- CCT6: null, haploid, large-scale survey, synthetic complete medium (SDC), 30 deg PMID:30377286
- ERP5: null, haploid, large-scale survey, synthetic complete medium (SDC), 30 deg PMID:30377286
- CAALFM_C500320WA: null, haploid, large-scale survey, synthetic complete medium (SDC), 30 deg PMID:30377286
- CDC42: repressible, heterozygous diploid, classical genetics PMID:12582118; activation, heterozygous diploid, classical genetics, multibudded cells PMID:12455975; repressible, heterozygous diploid, classical genetics PMID:12455975; 6 more
- RAT1: null, haploid, large-scale survey, synthetic complete medium (SDC), 30 deg PMID:30377286
- RPT6: null, haploid, large-scale survey, synthetic complete medium (SDC), 30 deg PMID:30377286
- CAALFM_C204320WA: null, haploid, large-scale survey, synthetic complete medium (SDC), 30 deg PMID:30377286
- MRP21: null, haploid, large-scale survey, synthetic complete medium (SDC), 30 deg PMID:30377286
- CAALFM_CR05560WA: null, haploid, large-scale survey, synthetic complete medium (SDC), 30 deg PMID:30377286
- CAALFM_CR00820CA: null, haploid, large-scale survey, synthetic complete medium (SDC), 30 deg PMID:30377286
- NIC96: null, haploid, large-scale survey, synthetic complete medium (SDC), 30 deg PMID:30377286
- CAALFM_C503920CA (rRNA-processing protein): null, haploid, large-scale survey, synthetic complete medium (SDC), 30 deg PMID:30377286
- MZT1: null, homozygous diploid, classical genetics PMID:27920216
- RPL2: null, haploid, large-scale survey, synthetic complete medium (SDC), 30 deg PMID:30377286; repressible, homozygous diploid, large-scale survey, under repressive conditions PMID:34764269
- APL2: null, haploid, large-scale survey, synthetic complete medium (SDC), 30 deg PMID:30377286
- IDH1: null, haploid, large-scale survey, synthetic complete medium (SDC), 30 deg PMID:30377286
- SOD1: null, haploid, large-scale survey, synthetic complete medium (SDC), 30 deg PMID:30377286
- RSP5: null, haploid, large-scale survey, synthetic complete medium (SDC), 30 deg PMID:30377286
- MTD1: null, haploid, large-scale survey, synthetic complete medium (SDC), 30 deg PMID:30377286
- ERI1: null, haploid, large-scale survey, synthetic complete medium (SDC), 30 deg PMID:30377286
- TOA2 (transcription initiation factor IIA subunit gamma): null, haploid, large-scale survey, synthetic complete medium (SDC), 30 deg PMID:30377286
- C3_03130C_A: null, homozygous diploid, classical genetics, homozygous null mutant strain could not be recovered, suggesting that the gene is essential under th PMID:17873081
- CAALFM_C503530CA: null, haploid, large-scale survey, synthetic complete medium (SDC), 30 deg PMID:30377286
- CAALFM_C206160WA: null, haploid, large-scale survey, synthetic complete medium (SDC), 30 deg PMID:30377286
- CAALFM_CR06980WA: null, haploid, large-scale survey, synthetic complete medium (SDC), 30 deg PMID:30377286
- CAALFM_C401710CA: null, haploid, large-scale survey, synthetic complete medium (SDC), 30 deg PMID:30377286
- RPC10 (DNA-directed RNA polymerase core subunit): null, haploid, large-scale survey, synthetic complete medium (SDC), 30 deg PMID:30377286
- CAALFM_C700780WA (RNA-processing protein): null, haploid, large-scale survey, synthetic complete medium (SDC), 30 deg PMID:30377286
- GSH2: null, haploid, large-scale survey, synthetic complete medium (SDC), 30 deg PMID:30377286
- CAALFM_CR08400CA: null, haploid, large-scale survey, synthetic complete medium (SDC), 30 deg PMID:30377286
- SMX2: null, haploid, large-scale survey, synthetic complete medium (SDC), 30 deg PMID:30377286
- SEC62: null, haploid, large-scale survey, synthetic complete medium (SDC), 30 deg PMID:30377286
- TOM22: null, haploid, large-scale survey, synthetic complete medium (SDC), 30 deg PMID:30377286
- IPK1: null, haploid, large-scale survey, synthetic complete medium (SDC), 30 deg PMID:30377286
- LPD1: null, haploid, large-scale survey, synthetic complete medium (SDC), 30 deg PMID:30377286
- CIC1: null, haploid, large-scale survey, synthetic complete medium (SDC), 30 deg PMID:30377286
- PRT1: null, haploid, large-scale survey, synthetic complete medium (SDC), 30 deg PMID:30377286
- RFA1: null, haploid, large-scale survey, synthetic complete medium (SDC), 30 deg PMID:30377286
- SMC1: null, haploid, large-scale survey, synthetic complete medium (SDC), 30 deg PMID:30377286
- DED81: null, haploid, large-scale survey, synthetic complete medium (SDC), 30 deg PMID:30377286
- CAALFM_C701350CA: null, haploid, large-scale survey, synthetic complete medium (SDC), 30 deg PMID:30377286
- CCT7: null, haploid, large-scale survey, synthetic complete medium (SDC), 30 deg PMID:30377286
- ARO1: null, haploid, large-scale survey, synthetic complete medium (SDC), 30 deg PMID:30377286; repressible, heterozygous diploid, classical genetics, repressed mutant did not grow in SD medium with DOX PMID:39918333
- CAALFM_C504310WA: null, haploid, large-scale survey, synthetic complete medium (SDC), 30 deg PMID:30377286
- MSM1: null, haploid, large-scale survey, synthetic complete medium (SDC), 30 deg PMID:30377286
- ACS2: null, homozygous diploid, classical genetics PMID:18689527; null, haploid, large-scale survey, synthetic complete medium (SDC), 30 deg PMID:30377286
- RPL23A: null, haploid, large-scale survey, synthetic complete medium (SDC), 30 deg PMID:30377286
- IMG2 (mitochondrial 54S ribosomal protein mL49): null, haploid, large-scale survey, synthetic complete medium (SDC), 30 deg PMID:30377286
- RAD57: repressible, heterozygous diploid, classical genetics PMID:16607011; null, homozygous diploid, classical genetics, homozygous null mutant strain could not be recovered, suggesting that the gene is essential under th PMID:16607011
- CAALFM_C102720WA: null, homozygous diploid, systematic mutation set, homozygous null mutant strain could not be recovered, suggesting that the gene is essential under th PMID:15964282
- CAALFM_C505020CA: null, haploid, large-scale survey, synthetic complete medium (SDC), 30 deg PMID:30377286
- CAALFM_C501550CA: null, haploid, large-scale survey, synthetic complete medium (SDC), 30 deg PMID:30377286
- CAALFM_C201730WA (kinetochore-associated Ndc80 complex subunit): null, haploid, large-scale survey, synthetic complete medium (SDC), 30 deg PMID:30377286
- GCD6: null, haploid, large-scale survey, synthetic complete medium (SDC), 30 deg PMID:30377286
- CAALFM_C204990WA (uncharacterized protein): null, haploid, large-scale survey, synthetic complete medium (SDC), 30 deg PMID:30377286
- ROT2: null, haploid, large-scale survey, synthetic complete medium (SDC), 30 deg PMID:30377286
- ZWF1: null, haploid, large-scale survey, synthetic complete medium (SDC), 30 deg PMID:30377286
- RPN9: null, haploid, large-scale survey, synthetic complete medium (SDC), 30 deg PMID:30377286
- CAALFM_C400820WA: null, haploid, large-scale survey, synthetic complete medium (SDC), 30 deg PMID:30377286
- TIM22: null, haploid, large-scale survey, synthetic complete medium (SDC), 30 deg PMID:30377286
- PDC11: null, haploid, large-scale survey, synthetic complete medium (SDC), 30 deg PMID:30377286
- CAALFM_C302020WA (RNA-binding ribosome biosynthesis protein): null, haploid, large-scale survey, synthetic complete medium (SDC), 30 deg PMID:30377286
- CDC11: null, haploid, large-scale survey, synthetic complete medium (SDC), 30 deg PMID:30377286
- LET1: null, homozygous diploid, classical genetics PMID:6757662
- RFC1: null, homozygous diploid, systematic mutation set, homozygous null mutant strain could not be recovered, suggesting that the gene is essential under th PMID:12524333; null, haploid, large-scale survey, synthetic complete medium (SDC), 30 deg PMID:30377286
- RPS4A (40S ribosomal protein eS4): null, haploid, large-scale survey, synthetic complete medium (SDC), 30 deg PMID:30377286
- RPL43A: null, haploid, large-scale survey, synthetic complete medium (SDC), 30 deg PMID:30377286; repressible, homozygous diploid, large-scale survey, under repressive conditions PMID:34764269
- CAALFM_C210060CA: null, haploid, large-scale survey, synthetic complete medium (SDC), 30 deg PMID:30377286
- MRPL40: null, haploid, large-scale survey, synthetic complete medium (SDC), 30 deg PMID:30377286

Identifier: APO:0000112
Parent terms: is a essentiality
